Organism: Homo sapiens
Source: Rat Genome Database disease ontology annotations
Further genes annotated only to more specific terms: 468
Evidence codes: EXP inferred from experiment; IAGP association of genotype and phenotype; ISO sequence orthology

Genes annotated directly (44):
- F10 (coagulation factor X): IAGP from ClinVar; IAGP from ClinVar PMID:12028042; IAGP from ClinVar PMID:25741868
- ARPC1B (actin related protein 2/3 complex subunit 1B): IAGP from ClinVar PMID:25741868
- TUBB1 (tubulin beta 1 class VI): IAGP from ClinVar PMID:32935436
- VWF (von Willebrand factor): IAGP from ClinVar; IAGP from ClinVar PMID:25741868
- GP9 (glycoprotein IX platelet): IAGP from ClinVar PMID:25741868
- FGB (fibrinogen beta chain): IAGP from ClinVar PMID:25741868
- TSPEAR (thrombospondin type laminin G domain and EAR repeats): IAGP from ClinVar PMID:22678063
- COL5A1 (collagen type V alpha 1 chain): IAGP from ClinVar; IAGP from ClinVar PMID:25741868; IAGP from ClinVar PMID:28492532
- FGG (fibrinogen gamma chain): IAGP from ClinVar PMID:20135062
- RASGRP2 (RAS guanyl releasing protein 2): IAGP from ClinVar; IAGP from ClinVar PMID:25741868
- GP6 (glycoprotein VI platelet): IAGP from ClinVar PMID:19549989; IAGP from ClinVar PMID:25741868
- ITGA2B (integrin subunit alpha 2b): IAGP from ClinVar; IAGP from ClinVar PMID:11798398; IAGP from ClinVar PMID:19691478
- VPS33B (VPS33B late endosome and lysosome associated): IAGP from ClinVar PMID:28492532
- WAS (WASP actin nucleation promoting factor): IAGP from ClinVar PMID:28492532
- GNAS (GNAS complex locus): EXP from CTD PMID:11583302
- HPS6 (HPS6 biogenesis of lysosomal organelles complex 2 subunit 3): IAGP from ClinVar PMID:28492532
- TBXA2R (thromboxane A2 receptor): EXP from CTD PMID:19828703
- LYST (lysosomal trafficking regulator): IAGP from ClinVar PMID:11857544
- ACTN1 (actinin alpha 1): IAGP from ClinVar PMID:25741868
- F7 (coagulation factor VII): EXP from CTD PMID:16706976; IAGP from ClinVar; IAGP from ClinVar PMID:25741868
- ITGB3 (integrin subunit beta 3): IAGP from ClinVar PMID:16080610; IAGP from ClinVar PMID:25741868
- CHD7 (chromodomain helicase DNA binding protein 7): IAGP from ClinVar PMID:17684005
- TGFBR2 (transforming growth factor beta receptor 2): IAGP from ClinVar PMID:17576681
- MPL (MPL proto-oncogene, thrombopoietin receptor): IAGP from ClinVar PMID:11972523; IAGP from ClinVar PMID:25741868
- FGA (fibrinogen alpha chain): IAGP from ClinVar PMID:28492532
- AP3D1 (adaptor related protein complex 3 subunit delta 1): IAGP from ClinVar PMID:28492532
- SERPINF2 (serpin family F member 2): IAGP from ClinVar PMID:25741868
- GBA1 (glucosylceramidase beta 1): IAGP from ClinVar PMID:10079102
- SERPINE1 (serpin family E member 1): IAGP from ClinVar PMID:25741868
- COL1A1 (collagen type I alpha 1 chain): IAGP from ClinVar PMID:25741868
- GGCX (gamma-glutamyl carboxylase): IAGP from ClinVar PMID:25741868; IAGP from ClinVar PMID:28492532; ISO PMID:24520408
- GP1BA (glycoprotein Ib platelet subunit alpha): IAGP from ClinVar; IAGP from ClinVar PMID:25741868
- AP3B1 (adaptor related protein complex 3 subunit beta 1): IAGP from ClinVar PMID:25741868
- F8 (coagulation factor VIII): IAGP from ClinVar; IAGP from ClinVar PMID:12871415; IAGP from ClinVar PMID:18217193; 2 more
- SLC45A2 (solute carrier family 45 member 2): IAGP from ClinVar PMID:28492532
- ETV6 (ETS variant transcription factor 6): IAGP from ClinVar PMID:25741868
- THBD (thrombomodulin): IAGP from ClinVar PMID:25049278; IAGP from ClinVar PMID:25741868; IAGP from ClinVar PMID:28492532
- F2 (coagulation factor II, thrombin): IAGP from ClinVar PMID:25741868
- ACVRL1 (activin A receptor like type 1): IAGP from ClinVar PMID:20501893; IAGP from ClinVar PMID:25741868
- PROS1 (protein S): IAGP from ClinVar PMID:25741868
- GATA1 (GATA binding protein 1): IAGP from ClinVar PMID:25741868
- SMARCA2 (SWI/SNF related BAF chromatin remodeling complex subunit ATPase 2): IAGP from ClinVar PMID:22366787
- F5 (coagulation factor V): IAGP from ClinVar PMID:25741868
- F11 (coagulation factor XI): IAGP from ClinVar PMID:25741868

Genes annotated directly: IAGP from ClinVar (17):
- ADAMTS13 (ADAM metallopeptidase with thrombospondin type 1 motif 13)
- F13A1 (coagulation factor XIII A chain)
- GDI1 (GDP dissociation inhibitor 1)
- GFI1B (growth factor independent 1B transcriptional repressor)
- HOXA11 (homeobox A11)
- HPS1 (HPS1 biogenesis of lysosomal organelles complex 3 subunit 1)
- HPS3 (HPS3 biogenesis of lysosomal organelles complex 2 subunit 1)
- HRG (histidine rich glycoprotein)
- LPA (lipoprotein(a))
- MPIG6B (megakaryocyte and platelet inhibitory receptor G6b)
- NBEA (neurobeachin)
- NBEAL2 (neurobeachin like 2)
- PLAT (plasminogen activator, tissue type)
- RUNX1 (RUNX family transcription factor 1)
- SLFN14 (schlafen family member 14)
- SMAD4 (SMAD family member 4)
- TPM4 (tropomyosin 4)

Disease: hemorrhagic disease
Spontaneous or near spontaneous bleeding caused by a defect in clotting mechanisms (BLOOD COAGULATION DISORDERS) or another abnormality causing a structural flaw in the blood vessels (HEMOSTATIC DISORDERS).
Identifier: DOID:2213
Synonyms: ABNORMAL BLEEDING; hemorrhagic diatheses; hemorrhagic diathesis; hemorrhagic disorder; hemorrhagic disorders
Parent terms: is a blood coagulation disease
Child terms with annotated genes: alpha-2-plasmin inhibitor deficiency (1); disseminated intravascular coagulation (18); vitamin K deficiency bleeding (1); factor VIII deficiency (24); hemophilia B (3); factor XIII deficiency (3); factor VII deficiency (2); factor V deficiency (5); blood platelet disease (271); factor X deficiency (1); factor XI deficiency (1); factor XII deficiency (1); prothrombin deficiency (6); congenital afibrinogenemia (5); purpura (73); vascular hemostatic disease (270); Hemorrhagic Destruction of the Brain, Subependymal Calcification, and Cataracts (1); Plasminogen Activator Inhibitor-1 Deficiency (1); Wiskott-Aldrich syndrome (5)
